Organism: Homo sapiens
Source: Enrichr library Jensen TISSUES (part 1 of 5)
Set type: genes or proteins expressed in a tissue or cell type
Resource: http://tissues.jensenlab.org/

Genes (15109):
61E3, A-575C2, A1BG, A1CF, A2A3Q1, A2BGT6, A2M, A2ML1, A4D104, A4D1Z2, A4D251, A4GALT, A4GNT, A6NFM0, A8MUH5, A8MW02, A8MZ04, AAAS, AACS, AADAT, AAGAB, AAK1, AAMDC, AAMP, AANAT,
AAR2, AARS1, AARS2, AASDH, AASDHPPT, AASS, AATF, ABAT, ABCA1, ABCA10, ABCA12, ABCA2, ABCA3, ABCA5, ABCA6, ABCA7, ABCA8, ABCA9, ABCB1, ABCB10, ABCB4, ABCB5, ABCB7, ABCB8, ABCB9,
ABCC1, ABCC10, ABCC11, ABCC12, ABCC2, ABCC3, ABCC4, ABCC5, ABCC6, ABCC8, ABCC9, ABCD1, ABCD2, ABCD3, ABCD4, ABCE1, ABCF2, ABCF3, ABCG1, ABCG2, ABCG4, ABCG5, ABCG8, ABHD1, ABHD10,
ABHD11, ABHD12, ABHD12B, ABHD13, ABHD14B, ABHD15, ABHD16B, ABHD17B, ABHD17C, ABHD18, ABHD2, ABHD3, ABHD4, ABHD5, ABHD6, ABHD8, ABI1, ABI2, ABI3, ABI3BP, ABITRAM, ABL1, ABL2, ABLIM1, ABLIM2,
ABLIM3, ABR, ABRA, ABRACL, ABRAXAS1, ABRAXAS2, ABT1, ABTB1, ABTB2, AC002321, AC026703, AC145205, ACAA1, ACAA2, ACACA, ACACB, ACAD10, ACAD11, ACAD8, ACAD9, ACADL, ACADM, ACADS, ACADSB, ACADVL,
ACAP1, ACAP2, ACAP3, ACAT1, ACAT2, ACBD3, ACBD4, ACBD5, ACBD6, ACCS, ACCSL, ACD, ACE, ACE2, ACER1, ACER2, ACER3, ACHE, ACIN1, ACKR1, ACKR3, ACKR4, ACKR5, ACLY, ACO1,
ACO2, ACOD1, ACOT1, ACOT11, ACOT12, ACOT13, ACOT2, ACOT6, ACOT7, ACOT8, ACOT9, ACOX1, ACOX2, ACOX3, ACOXL, ACP1, ACP2, ACP3, ACP5, ACP6, ACP7, ACRBP, ACSBG1, ACSBG2, ACSF2,
ACSF3, ACSL1, ACSL3, ACSL4, ACSL5, ACSL6, ACSM1, ACSM2A, ACSM2B, ACSM3, ACSM4, ACSM5, ACSM6, ACSS1, ACSS2, ACSS3, ACTA1, ACTA2, ACTB, ACTBL2, ACTC1, ACTG1, ACTG2, ACTL6A, ACTL7A,
ACTL8, ACTL9, ACTMAP, ACTN1, ACTN2, ACTN4, ACTR10, ACTR1A, ACTR1B, ACTR2, ACTR3, ACTR3B, ACTR3C, ACTR5, ACTR6, ACTR8, ACTRT2, ACTRT3, ACVR1, ACVR1B, ACVR1C, ACVR2A, ACVR2B, ACVRL1, ACY1,
ACY3, ACYP1, ACYP2, ADA, ADA2, ADAD1, ADAD2, ADAM10, ADAM11, ADAM12, ADAM15, ADAM17, ADAM19, ADAM2, ADAM21, ADAM22, ADAM23, ADAM29, ADAM30, ADAM32, ADAM33, ADAM7, ADAM9, ADAMDEC1, ADAMTS1,
ADAMTS10, ADAMTS13, ADAMTS15, ADAMTS18, ADAMTS19, ADAMTS2, ADAMTS20, ADAMTS3, ADAMTS4, ADAMTS5, ADAMTS6, ADAMTS7, ADAMTS9, ADAMTSL1, ADAMTSL2, ADAMTSL3, ADAMTSL4, ADAMTSL5, ADAP2, ADAR, ADARB1, ADARB2, ADAT1, ADAT3, ADCK1,
ADCK2, ADCK5, ADCY1, ADCY2, ADCY3, ADCY4, ADCY5, ADCY6, ADCY7, ADCY8, ADCY9, ADCYAP1R1, ADD1, ADD2, ADD3, ADGRA2, ADGRA3, ADGRB2, ADGRB3, ADGRD1, ADGRD2, ADGRE3, ADGRE5, ADGRF2P, ADGRF3,
ADGRF4, ADGRF5, ADGRG1, ADGRG3, ADGRG4, ADGRG5, ADGRG6, ADGRG7, ADGRL1, ADGRL2, ADGRL3, ADGRL4, ADH1A, ADH1B, ADH5, ADH7, ADHFE1, ADI1, ADIG, ADIPOQ, ADIPOR1, ADIPOR2, ADIRF, ADISSP, ADK,
ADM, ADM2, ADNP, ADNP2, ADO, ADORA1, ADORA2A, ADORA3, ADPGK, ADPRH, ADPRHL1, ADPRM, ADPRS, ADRA1A, ADRA1D, ADRA2B, ADRA2C, ADRB1, ADRB2, ADRM1, ADSL, ADSS1, ADSS2, ADTRP, AEBP1,
AEBP2, AEN, AF131215, AFAP1, AFAP1L1, AFAP1L2, AFDN, AFF1, AFF2, AFF3, AFF4, AFG1L, AFG2A, AFG2B, AFG3L2, AFMID, AFP, AFTPH, AGA, AGAP1, AGAP2, AGAP3, AGAP4, AGAP5, AGAP6,
AGAP7P, AGBL1, AGBL2, AGBL3, AGBL4, AGBL5, AGFG1, AGFG2, AGGF1, AGK, AGL, AGMO, AGO1, AGO2, AGO3, AGO4, AGPAT2, AGPAT3, AGPAT4, AGPAT5, AGPS, AGRN, AGRP, AGT, AGTPBP1,
AGTR1, AGTR2, AGTRAP, AGXT2, AHCTF1, AHCY, AHCYL1, AHCYL2, AHDC1, AHI1, AHNAK, AHNAK2, AHR, AHSA1, AHSA2P, AIDA, AIF1L, AIFM1, AIFM2, AIFM3, AIG1, AIM2, AIMP1, AIMP2, AIP,
AIRIM, AJM1, AJUBA, AK096379, AK1, AK2, AK3, AK4, AK5, AK7, AK8, AK9, AKAIN1, AKAP1, AKAP10, AKAP11, AKAP12, AKAP13, AKAP14, AKAP17A, AKAP19, AKAP3, AKAP5, AKAP6, AKAP7,
AKAP8, AKAP8L, AKAP9, AKIP1, AKIRIN1, AKIRIN2, AKNA, AKNAD1, AKR1A1, AKR1B1, AKR1C1, AKR1C2, AKR1C3, AKR1C4, AKR1C8, AKR1E2, AKR7A2, AKT1, AKT1S1, AKT2, AKT3, AKTIP, AL354898, AL583828, AL592170,
AL603926, ALAD, ALAS1, ALB, ALCAM, ALDH16A1, ALDH18A1, ALDH1A1, ALDH1A2, ALDH1A3, ALDH1B1, ALDH1L1, ALDH1L2, ALDH2, ALDH3A1, ALDH3A2, ALDH4A1, ALDH5A1, ALDH6A1, ALDH7A1, ALDH8A1, ALDH9A1, ALDOA, ALDOC, ALG1,
ALG10, ALG10B, ALG12, ALG13, ALG14, ALG2, ALG3, ALG5, ALG6, ALG8, ALG9, ALK, ALKAL1, ALKBH1, ALKBH2, ALKBH3, ALKBH4, ALKBH5, ALKBH6, ALKBH7, ALKBH8, ALLC, ALMS1, ALOX12, ALOX15,
ALOX5, ALOX5AP, ALOXE3, ALPG, ALPI, ALPK1, ALPK2, ALPK3, ALPL, ALPP, ALS2, ALS2CL, ALX1, ALYREF, AMACR, AMBRA1, AMD1, AMDHD2, AMELX, AMELY, AMFR, AMH, AMIGO1, AMIGO2, AMMECR1L,
AMN1, AMOT, AMOTL1, AMOTL2, AMPD1, AMPD2, AMPD3, AMPH, AMT, AMTN, AMY1A, AMY2A, AMY2B, AMZ1, AMZ2, ANAPC1, ANAPC10, ANAPC11, ANAPC13, ANAPC15, ANAPC16, ANAPC2, ANAPC4, ANAPC5, ANAPC7,
ANG, ANGEL1, ANGEL2, ANGPT1, ANGPT2, ANGPT4, ANGPTL1, ANGPTL2, ANGPTL3, ANGPTL4, ANGPTL5, ANGPTL6, ANGPTL7, ANK1, ANK2, ANK3, ANKAR, ANKDD1B, ANKEF1, ANKFN1, ANKFY1, ANKH, ANKIB1, ANKK1, ANKLE1,
ANKLE2, ANKMY1, ANKMY2, ANKRA2, ANKRD1, ANKRD10, ANKRD11, ANKRD12, ANKRD13A, ANKRD13B, ANKRD13C, ANKRD13C-DT, ANKRD13D, ANKRD16, ANKRD17, ANKRD18A, ANKRD18B, ANKRD2, ANKRD20A2P, ANKRD20A4P, ANKRD22, ANKRD23, ANKRD24, ANKRD26, ANKRD27,
ANKRD28, ANKRD29, ANKRD30A, ANKRD30B, ANKRD31, ANKRD33, ANKRD33B, ANKRD34A, ANKRD34B, ANKRD34C, ANKRD35, ANKRD36, ANKRD37, ANKRD39, ANKRD40, ANKRD42, ANKRD44, ANKRD46, ANKRD49, ANKRD50, ANKRD52, ANKRD54, ANKRD55, ANKRD6, ANKRD61,
ANKRD7, ANKRD9, ANKS1A, ANKS1B, ANKS3, ANKS6, ANKUB1, ANKZF1, ANLN, ANO1, ANO10, ANO2, ANO5, ANO6, ANO8, ANO9, ANOS1, ANP32A, ANP32B, ANP32E, ANPEP, ANTKMT, ANTXR1, ANTXR2, ANXA1,
ANXA10, ANXA11, ANXA13, ANXA2, ANXA2R, ANXA3, ANXA4, ANXA5, ANXA6, ANXA7, ANXA9, AOAH, AOC1, AOC2, AOC3, AOPEP, AOX1, AP1AR, AP1B1, AP1G1, AP1G2, AP1M1, AP1S1, AP1S2, AP2A1,
AP2A2, AP2B1, AP2M1, AP2S1, AP3B1, AP3B2, AP3D1, AP3M1, AP3M2, AP3S1, AP4B1, AP4E1, AP4M1, AP4S1, AP5M1, AP5S1, AP5Z1, APAF1, APBA1, APBA2, APBA3, APBB1, APBB1IP, APBB2, APBB3,
APC, APCDD1, APCS, APEH, APEX1, APEX2, APH1A, APH1B, API5, APIP, APLF, APLN, APLNR, APLP1, APLP2, APMAP, APOA1, APOA4, APOB, APOBEC2, APOBEC3A, APOBEC3C, APOBEC3D, APOBEC3G, APOBEC3H,
APOBEC4, APOBR, APOC1, APOC2, APOD, APOE, APOH, APOL1, APOL2, APOL3, APOL4, APOL5, APOL6, APOLD1, APOO, APOOL, APP, APPBP2, APPL1, APPL2, APRG1, APRT, APTX, AQP1, AQP11,
AQP3, AQP4, AQP6, AQP7, AQP8, AQR, AR, ARAF, ARAP1, ARAP3, ARB2A, ARC, ARCN1, AREG, AREL1, ARF1, ARF3, ARF4, ARF5, ARF6, ARFGAP1, ARFGAP2, ARFGAP3, ARFGEF1, ARFGEF2,
ARFGEF3, ARFIP1, ARFIP2, ARFRP1, ARG2, ARGFX, ARGLU1, ARHGAP1, ARHGAP10, ARHGAP11A, ARHGAP11B, ARHGAP12, ARHGAP15, ARHGAP17, ARHGAP18, ARHGAP19, ARHGAP20, ARHGAP21, ARHGAP22, ARHGAP23, ARHGAP24, ARHGAP25, ARHGAP26, ARHGAP28, ARHGAP29,
ARHGAP30, ARHGAP31, ARHGAP32, ARHGAP33, ARHGAP35, ARHGAP4, ARHGAP40, ARHGAP42, ARHGAP44, ARHGAP45, ARHGAP5, ARHGAP6, ARHGAP9, ARHGDIA, ARHGDIB, ARHGDIG, ARHGEF1, ARHGEF10, ARHGEF10L, ARHGEF11, ARHGEF12, ARHGEF15, ARHGEF17, ARHGEF18, ARHGEF19,
ARHGEF2, ARHGEF25, ARHGEF26, ARHGEF28, ARHGEF3, ARHGEF33, ARHGEF35, ARHGEF37, ARHGEF38, ARHGEF39, ARHGEF4, ARHGEF40, ARHGEF5, ARHGEF6, ARHGEF7, ARHGEF9, ARID1A, ARID1B, ARID2, ARID3B, ARID4A, ARID5A, ARID5B, ARIH1, ARIH2,
ARK2C, ARK2N, ARL1, ARL10, ARL11, ARL13A, ARL13B, ARL14, ARL14EP, ARL15, ARL16, ARL2, ARL2BP, ARL3, ARL4A, ARL4C, ARL4D, ARL5A, ARL5B, ARL6, ARL6IP1, ARL6IP4, ARL6IP5, ARL6IP6, ARL8A,
ARL8B, ARLN, ARMC1, ARMC10, ARMC2, ARMC5, ARMC6, ARMC7, ARMC8, ARMC9, ARMCX1, ARMCX2, ARMCX3, ARMCX4, ARMCX5, ARMCX6, ARMH1, ARMH3, ARMH4, ARNT, ARNT2, ARPC2, ARPC3, ARPC4, ARPC5,
ARPC5L, ARPIN, ARPP19, ARRB1, ARRB2, ARRDC1, ARRDC1-AS1, ARRDC2, ARRDC3, ARRDC4, ARRDC5, ARSA, ARSB, ARSD, ARSG, ARSH, ARSI, ARSJ, ARSK, ART1, ART3, ART4, ART5, ARV1, ARVCF,
AS3MT, ASAH1, ASAH2, ASAH2B, ASAP1, ASAP2, ASAP3, ASB1, ASB10, ASB11, ASB13, ASB14, ASB15, ASB16, ASB18, ASB2, ASB3, ASB5, ASB6, ASB7, ASB8, ASB9, ASCC1, ASCC2, ASCC3,
ASCL3, ASF1A, ASH1L, ASH2L, ASIC2, ASIC3, ASIC4, ASL, ASMTL, ASNS, ASNSD1, ASPA, ASPDH, ASPG, ASPH, ASPHD1, ASPM, ASPN, ASPRV1, ASPSCR1, ASRGL1, ASS1, ASTE1, ASTL, ASTN2,
ASXL1, ASXL2, ASXL3, ATAD1, ATAD2, ATAD2B, ATAD3A, ATAD3B, ATE1, ATF1, ATF2, ATF3, ATF4, ATF5, ATF6, ATF7, ATF7IP, ATF7IP2, ATG10, ATG101, ATG12, ATG13, ATG14, ATG16L1, ATG16L2,
ATG2A, ATG2B, ATG3, ATG4A, ATG4B, ATG4C, ATG4D, ATG5, ATG7, ATG9A, ATIC, ATL1, ATL2, ATL3, ATM, ATMIN, ATN1, ATOH7, ATOH8, ATOSA, ATOSB, ATOX1, ATP10A, ATP10B, ATP10D,
ATP11A, ATP11AUN, ATP11B, ATP11C, ATP12A, ATP13A1, ATP13A2, ATP13A3, ATP13A4, ATP13A5, ATP1A1, ATP1A2, ATP1A3, ATP1A4, ATP1B1, ATP1B2, ATP1B3, ATP1B4, ATP23, ATP2A2, ATP2A3, ATP2B1, ATP2B2, ATP2B4, ATP2C1,
ATP2C2, ATP4A, ATP4B, ATP5F1A, ATP5F1B, ATP5F1C, ATP5F1D, ATP5F1E, ATP5F1EP2, ATP5IF1, ATP5MC1, ATP5MC2, ATP5MC3, ATP5ME, ATP5MF, ATP5MG, ATP5MJ, ATP5MK, ATP5PB, ATP5PD, ATP5PF, ATP5PO, ATP6AP1, ATP6AP1L, ATP6AP2,
ATP6V0A1, ATP6V0A2, ATP6V0A4, ATP6V0B, ATP6V0C, ATP6V0D1, ATP6V0D2, ATP6V0E1, ATP6V0E2, ATP6V1A, ATP6V1B1, ATP6V1B2, ATP6V1C1, ATP6V1C2, ATP6V1D, ATP6V1E1, ATP6V1F, ATP6V1G1, ATP6V1H, ATP7A, ATP7B, ATP8A1, ATP8B1, ATP8B2, ATP8B3,
ATP8B4, ATP9A, ATP9B, ATPAF1, ATPAF2, ATPSCKMT, ATR, ATRAID, ATRIP, ATRN, ATRNL1, ATRX, ATXN1, ATXN10, ATXN1L, ATXN2, ATXN2L, ATXN3, ATXN3L, ATXN7, ATXN7L1, ATXN7L2, ATXN7L3, AUH, AUNIP,
AUP1, AURKA, AURKAIP1, AURKC, AUTS2, AVEN, AVIL, AVL9, AVPI1, AVPR1B, AVPR2, AXDND1, AXIN1, AXIN2, AXL, AZGP1, AZI2, AZIN1, AZIN2, B1AKH7, B1B108, B2M, B3GALNT1, B3GALNT2, B3GALT1,
B3GALT2, B3GALT5, B3GALT5-AS1, B3GALT6, B3GAT2, B3GAT3, B3GLCT, B3GNT1, B3GNT4, B3GNT5, B3GNT8, B3GNT9, B4DH84, B4DLE8, B4DNW2, B4DUG6, B4GALNT1, B4GALNT2, B4GALNT3, B4GALNT4, B4GALT1, B4GALT2, B4GALT3, B4GALT4, B4GALT5,
B4GALT6, B4GALT7, B5MC12, B8ZZR3, B8ZZY5, B9A019, B9D1, B9D2, BAALC, BAAT, BABAM1, BACE1, BACE2, BACH1, BACH2, BAD, BAG1, BAG2, BAG3, BAG4, BAG5, BAG6, BAHCC1, BAHD1, BAIAP2,
BAIAP2L1, BAIAP2L2, BAIAP3, BAK1, BAMBI, BANF1, BANF2, BANK1, BAP1, BARD1, BARHL1, BARHL2, BASP1, BATF2, BAX, BAZ1A, BAZ1B, BAZ2A, BAZ2B, BBC3, BBLN, BBOF1, BBS1, BBS10, BBS12,
BBS2, BBS4, BBS5, BBS7, BBS9, BBX, BCAM, BCAN, BCAP29, BCAP31, BCAR1, BCAR3, BCAS2, BCAS3, BCAS4, BCAT2, BCCIP, BCDIN3D, BCHE, BCKDHA, BCKDHB, BCKDK, BCL10, BCL11A, BCL2,
BCL2L1, BCL2L10, BCL2L11, BCL2L12, BCL2L13, BCL2L15, BCL2L2, BCL3, BCL6, BCL6B, BCL7A, BCL7B, BCL7C, BCL9, BCL9L, BCLAF1, BCLAF3, BCO1, BCO2, BCOR, BCORL1, BCR, BCS1L, BDH1, BDH2,
BDNF, BDP1, BEAN1, BECN1, BEND3, BEND4, BEND5, BEND6, BEND7, BEST1, BEST3, BET1, BET1L, BEX1, BEX2, BEX3, BEX4, BEX5, BFAR, BFSP1, BGN, BHLHA9, BHLHE23, BHLHE40, BHLHE41,
BHMT2, BICC1, BICD1, BICD2, BICDL2, BICRA, BICRAL, BID, BIK, BIN1, BIN2, BIN3, BIRC2, BIRC3, BIRC5, BIRC6, BIRC7, BIRC8, BIVM, BKGD, BLACE, BLCAP, BLM, BLMH, BLNK,
BLOC1S1, BLOC1S2, BLOC1S3, BLOC1S4, BLOC1S6, BLTP1, BLTP2, BLTP3A, BLTP3B, BLVRA, BLVRB, BLZF1, BMAL1, BMERB1, BMF, BMI1, BMP1, BMP10, BMP2K, BMP3, BMP4, BMP5, BMP6, BMP7, BMPER,
BMPR1A, BMPR1B, BMPR2, BMS1, BMX, BNC2, BNIP1, BNIP2, BNIP3, BNIP3L, BNIPL, BOC, BOD1, BOD1L1, BOK, BOLA1, BOLA2, BOLA3, BORA, BORCS5, BORCS6, BORCS7, BPGM, BPHL, BPIFB3,
BPIFB6, BPIFC, BPNT1, BPNT2, BPTF, BRAF, BRAP, BRAT1, BRCA1, BRCA2, BRCC3, BRD1, BRD10, BRD3, BRD4, BRD7, BRD8, BRD9, BRDT, BRF1, BRF2, BRI3, BRI3BP, BRICD5, BRINP1,
BRINP2, BRINP3, BRIP1, BRIX1, BRMS1, BRMS1L, BROX, BRPF1, BRPF3, BRSK1, BRWD1, BRWD3, BSCL2, BSDC1, BSG, BSN, BSPH1, BST1, BST2, BSX, BTAF1, BTBD1, BTBD10, BTBD16, BTBD18,
BTBD19, BTBD2, BTBD3, BTBD6, BTBD7, BTBD8, BTBD9, BTD, BTF3, BTF3L4, BTG1, BTG2, BTG3, BTK, BTLA, BTN2A1, BTN2A2, BTN3A1, BTN3A2, BTN3A3, BTNL8, BTNL9, BTRC, BUB1, BUB1B,
BUB3, BUD13, BUD23, BUD31, BYSL, BZW1, BZW2, C10orf120, C10orf126, C10orf62, C10orf67, C10orf71, C10orf88, C10orf90, C10orf95, C11orf21, C11orf24, C11ORF48, C11orf52, C11orf58, C11orf68, C11orf87, C11orf91, C11orf96, C12orf42,
C12orf43, C12orf57, C12orf60, C12orf76, C14orf119, C14orf132, C14orf180, C14orf39, C14orf93, C15orf32, C15orf40, C15orf61, C15orf62, C16orf46, C16orf54, C16orf78, C16orf86, C16orf89, C16orf96, C17orf107, C17orf58, C17orf75, C17orf78, C18ORF21, C18orf32,
C18orf54, C19orf12, C19orf18, C19orf25, C19orf33, C19orf38, C19orf44, C19orf47, C19orf48P, C19orf53, C1D, C1GALT1, C1GALT1C1, C1orf105, C1orf115, C1orf116, C1orf122, C1ORF134, C1orf141, C1orf159, C1orf162, C1orf174, C1orf185, C1orf198, C1orf21,
C1orf216, C1orf220, C1orf226, C1orf35, C1orf50, C1orf52, C1orf53, C1orf54, C1orf56, C1orf74, C1orf94, C1QA, C1QB, C1QBP, C1QC, C1QL2, C1QTNF1, C1QTNF12, C1QTNF2, C1QTNF4, C1QTNF6, C1QTNF7, C1QTNF8, C1QTNF9, C1QTNF9B,
C1R, C1RL, C1S, C20orf144, C20orf96, C21orf140, C21orf58, C21orf91, C22orf15, C22orf23, C22orf46P, C2CD2, C2CD2L, C2CD3, C2CD4B, C2CD4C, C2CD5, C2orf42, C2orf68, C2orf69, C2orf76, C3, C3AR1, C3orf18, C3orf36,
C3orf38, C3orf49, C3orf52, C3orf62, C3orf70, C4BPA, C4BPB, C4orf33, C4orf36, C4orf46, C4orf50, C4orf51, C5, C5AR1, C5orf15, C5orf22, C5orf24, C5orf34, C5orf46, C5orf47, C5orf52, C5orf58, C5orf63, C5orf67, C6,
C6orf118, C6orf120, C6orf136, C6orf163, C6ORF50, C6orf52, C6orf58, C6orf62, C6orf89, C7, C7orf25, C7orf57, C8B, C8orf33, C8orf34, C8orf44, C8orf48, C8orf58, C8orf74, C8orf76, C8orf82, C9, C9IZ59, C9J9V8, C9JFK8,
C9JKK2, C9JYP6, C9orf152, C9orf153, C9orf163, C9orf40, C9orf43, C9orf57, C9orf72, C9orf78, C9orf85, CA11, CA12, CA13, CA14, CA2, CA3, CA4, CA5B, CA7, CA8, CAAP1, CAB39, CAB39L, CABCOCO1,
CABIN1, CABLES1, CABLES2, CABP1, CABP5, CABP7, CABS1, CABYR, CACFD1, CACHD1, CACNA1B, CACNA1C, CACNA1E, CACNA1G, CACNA1H, CACNA1S, CACNA2D1, CACNA2D2, CACNA2D3, CACNA2D4, CACNB1, CACNB2, CACNB3, CACNB4, CACNG1,
CACNG3, CACNG5, CACNG7, CACTIN, CACUL1, CACYBP, CAD, CADM1, CADM2, CADM3, CADM4, CADPS, CADPS2, CAGE1, CALB1, CALB2, CALCOCO1, CALCOCO2, CALCR, CALCRL, CALD1, CALHM1, CALHM2, CALHM3, CALHM4,
CALHM5, CALHM6, CALM1, CALML3, CALML4, CALML6, CALN1, CALR, CALU, CALY, CAMK1, CAMK1D, CAMK1G, CAMK2A, CAMK2D, CAMK2G, CAMK2N1, CAMK4, CAMKK1, CAMKK2, CAMKMT, CAMLG, CAMP, CAMSAP1, CAMSAP2,
CAMTA1, CAMTA2, CAND1, CAND2, CANT1, CANX, CAP1, CAP2, CAPG, CAPN1, CAPN10, CAPN11, CAPN13, CAPN14, CAPN15, CAPN2, CAPN3, CAPN5, CAPN6, CAPN7, CAPN9, CAPNS1, CAPRIN1, CAPRIN2, CAPS,
CAPS2, CAPSL, CAPZA1, CAPZA2, CAPZB, CARD10, CARD11, CARD14, CARD16, CARD19, CARD6, CARD8, CARD9, CARF, CARHSP1, CARINH, CARM1, CARMIL1, CARMIL2, CARMIL3, CARNMT1, CARNS1, CARS1, CARS2, CARTPT,
CASC3, CASD1, CASK, CASKIN2, CASP1, CASP10, CASP16P, CASP2, CASP3, CASP4, CASP5, CASP6, CASP7, CASP8, CASP9, CASQ1, CASQ2, CASS4, CAST, CASTOR1, CASTOR2, CASTOR3P, CASZ1, CAT, CATIP,
CATSPER2, CATSPERB, CATSPERG, CATSPERT, CATSPERZ, CAV1, CAV2, CAV3, CAVIN1, CAVIN2, CAVIN3, CAVIN4, CBFA2T2, CBFA2T3, CBFB, CBL, CBLB, CBLC, CBLL1, CBLN1, CBR1, CBR3, CBR4, CBS, CBX1,
CBX3, CBX4, CBX5, CBX6, CBX7, CBX8, CBY1, CC2D1A, CC2D1B, CC2D2A, CCAR1, CCAR2, CCBE1, CCDC102A, CCDC102B, CCDC106, CCDC107, CCDC110, CCDC112, CCDC117, CCDC12, CCDC120, CCDC121, CCDC122, CCDC124,
CCDC125, CCDC126, CCDC127, CCDC13, CCDC134, CCDC136, CCDC137, CCDC138, CCDC14, CCDC140, CCDC141, CCDC142, CCDC144A, CCDC144NL, CCDC146, CCDC148, CCDC149, CCDC15, CCDC150, CCDC152, CCDC154, CCDC157, CCDC159, CCDC160, CCDC163,
CCDC167, CCDC169, CCDC170, CCDC171, CCDC172, CCDC174, CCDC175, CCDC178, CCDC18, CCDC180, CCDC181, CCDC182, CCDC184, CCDC185, CCDC186, CCDC190, CCDC191, CCDC198, CCDC22, CCDC24, CCDC25, CCDC27, CCDC28A, CCDC28B, CCDC3,
CCDC30, CCDC32, CCDC34, CCDC38, CCDC40, CCDC42, CCDC43, CCDC47, CCDC50, CCDC51, CCDC57, CCDC59, CCDC6, CCDC61, CCDC63, CCDC66, CCDC68, CCDC69, CCDC7, CCDC70, CCDC71, CCDC73, CCDC74A, CCDC77, CCDC78,
CCDC8, CCDC80, CCDC81, CCDC82, CCDC83, CCDC85A, CCDC85B, CCDC85C, CCDC86, CCDC87, CCDC88A, CCDC88B, CCDC88C, CCDC89, CCDC9, CCDC90B, CCDC91, CCDC92, CCDC93, CCDC97, CCDC9B, CCIN, CCK, CCKAR, CCKBR,
CCL11, CCL13, CCL14, CCL17, CCL18, CCL19, CCL2, CCL21, CCL25, CCL3, CCL4, CCL5, CCM2, CCM2L, CCN1, CCN2, CCN3, CCN4, CCN5, CCNA2, CCNB1, CCNB1IP1, CCNB2, CCNC, CCND1,
CCND2, CCND3, CCNDBP1, CCNE1, CCNE2, CCNG1, CCNG2, CCNH, CCNI, CCNI2, CCNJ, CCNJL, CCNK, CCNL1, CCNL2, CCNP, CCNQ, CCNT1, CCNT2, CCNY, CCNYL1, CCP110, CCR1, CCR10, CCR2,
CCR4, CCR9, CCRL2, CCS, CCSAP, CCSER1, CCSER2, CCT2, CCT3, CCT4, CCT5, CCT6A, CCT6B, CCT7, CCT8, CCT8L2, CCZ1B, CD101, CD109, CD14, CD151, CD163, CD163L1, CD164, CD19,
CD1A, CD1B, CD1C, CD1D, CD1E, CD2, CD200, CD209, CD226, CD244, CD248, CD27, CD274, CD276, CD2AP, CD2BP2, CD300A, CD300C, CD300E, CD300LD, CD300LD-AS1, CD300LF, CD300LG, CD302, CD320,
CD33, CD34, CD36, CD37, CD38, CD3D, CD3E, CD3G, CD4, CD40, CD44, CD46, CD47, CD48, CD5, CD52, CD53, CD55, CD58, CD59, CD6, CD63, CD68, CD69, CD72,
CD74, CD79A, CD79B, CD81, CD82, CD83, CD86, CD8A, CD8B, CD9, CD93, CD99, CD99L2, CDA, CDADC1, CDAN1, CDC123, CDC14A, CDC14B, CDC16, CDC20B, CDC23, CDC25A, CDC25B, CDC25C,
CDC26, CDC27, CDC34, CDC37, CDC37L1, CDC40, CDC42, CDC42BPA, CDC42BPG, CDC42EP1, CDC42EP2, CDC42EP3, CDC42EP4, CDC42EP5, CDC42SE1, CDC42SE2, CDC45, CDC50A, CDC50B, CDC5L, CDC6, CDC7, CDC73, CDCA2, CDCA3,
CDCA5, CDCA7, CDCA7L, CDCA8, CDCP1, CDCP2, CDH1, CDH11, CDH12, CDH13, CDH15, CDH16, CDH17, CDH18, CDH19, CDH2, CDH20, CDH22, CDH23, CDH3, CDH4, CDH5, CDH6, CDH7, CDH8,
CDH9, CDHR1, CDHR2, CDHR4, CDHR5, CDIN1, CDIP1, CDIPT, CDK10, CDK11A, CDK12, CDK13, CDK14, CDK15, CDK16, CDK17, CDK18, CDK19, CDK2, CDK20, CDK2AP1, CDK2AP2, CDK4, CDK5, CDK5RAP1,
CDK5RAP2, CDK5RAP3, CDK6, CDK7, CDK8, CDK9, CDKAL1, CDKL1, CDKL3, CDKL5, CDKN1A, CDKN1B, CDKN1C, CDKN2A, CDKN2AIP, CDKN2B, CDKN2C, CDKN2D, CDKN3, CDNF, CDO1, CDON, CDPF1, CDR1, CDR2,
CDR2L, CDRT15, CDRT4, CDS1, CDS2, CDT1, CDV3, CDYL, CDYL2, CEACAM1, CEACAM16, CEACAM19, CEACAM21, CEACAM6, CEACAM7, CEBPB, CEBPD, CEBPG, CEBPZ, CEBPZOS, CECR2, CEL, CELA2A, CELA2B, CELA3A,
CELA3B, CELF1, CELF2, CELF3, CELSR1, CELSR2, CEMIP, CEMIP2, CEMP1, CENATAC, CEND1, CENPA, CENPB, CENPBD1P, CENPC, CENPE, CENPF, CENPH, CENPI, CENPL, CENPM, CENPN, CENPO, CENPQ, CENPT,
CENPU, CENPV, CEP104, CEP112, CEP120, CEP128, CEP131, CEP15, CEP162, CEP164, CEP170, CEP170B, CEP192, CEP20, CEP250, CEP290, CEP295, CEP350, CEP41, CEP43, CEP44, CEP55, CEP57, CEP57L1, CEP63,
CEP68, CEP70, CEP72, CEP76, CEP78, CEP83, CEP85, CEP85L, CEP89, CEP97, CEPT1, CERCAM, CERK, CERS2, CERS3, CERS4, CERS5, CERS6, CERT1, CES1, CES2, CES3, CES4A, CES5A, CETN1,
CETN2, CETN3, CFAP107, CFAP119, CFAP126, CFAP144, CFAP144P1, CFAP157, CFAP161, CFAP20, CFAP206, CFAP210, CFAP251, CFAP263, CFAP276, CFAP299, CFAP36, CFAP410, CFAP418, CFAP44, CFAP46, CFAP47, CFAP52, CFAP53, CFAP54,
CFAP57, CFAP58, CFAP61, CFAP65, CFAP68, CFAP69, CFAP70, CFAP77, CFAP90, CFAP92, CFAP95, CFAP96, CFAP97, CFAP97D1, CFB, CFC1, CFC1B, CFD, CFDP1, CFH, CFHR1, CFI, CFL1, CFL2, CFLAR,
CFP, CFTR, CGA, CGAS, CGB2, CGB7, CGB8, CGGBP1, CGN, CGNL1, CGREF1, CGRRF1, CHAC1, CHAC2, CHADL, CHAF1A, CHAF1B, CHAMP1, CHCHD1, CHCHD2, CHCHD3, CHCHD4, CHCHD5, CHCHD6, CHCHD7,
CHD1, CHD1L, CHD2, CHD3, CHD4, CHD5, CHD6, CHD7, CHD8, CHD9, CHDH, CHEK2, CHERP, CHFR, CHGA, CHGB, CHI3L2, CHIA, CHIC1, CHIC2, CHID1, CHIT1, CHKA, CHL1, CHLSN,
CHM, CHML, CHMP1A, CHMP2A, CHMP2B, CHMP4B, CHMP4C, CHMP5, CHMP6, CHMP7, CHN1, CHN2, CHODL, CHORDC1, CHP1, CHP2, CHPF, CHPF2, CHPT1, CHRAC1, CHRD, CHRDL1, CHRDL2, CHRFAM7A, CHRM2,
CHRM3, CHRM4, CHRM5, CHRNA1, CHRNA10, CHRNA3, CHRNA4, CHRNA5, CHRNA7, CHRNB1, CHRNB2, CHRNB3, CHRNE, CHST10, CHST11, CHST12, CHST14, CHST15, CHST2, CHST3, CHST4, CHST7, CHST8, CHST9, CHSY1,
CHSY3, CHTF18, CHTF8, CHTOP, CHUK, CHURC1-FNTB, CIAO1, CIAO2A, CIAO2B, CIAO3, CIAPIN1, CIART, CIB1, CIB2, CIB3, CIB4, CIBAR1, CIC, CIDEA, CIDEB, CIDEC, CIITA, CILK1, CILP, CILP2,
CIMAP1A, CIMAP1B, CIMAP1C, CIMAP1D, CIMAP2, CIMAP3, CIMIP2A, CIMIP2B, CIMIP2C, CIMIP4, CIMIP6, CINP, CIP2A, CIPC, CIRBP, CIROZ, CIRSR, CISD1, CISD2, CISD3, CISH, CIT, CITED2, CITED4, CIZ1,
CKAP2, CKAP2L, CKAP4, CKAP5, CKB, CKLF, CKM, CKMT2, CKS2, CLASP1, CLASP2, CLASRP, CLBA1, CLCA4, CLCC1, CLCF1, CLCN2, CLCN3, CLCN4, CLCN6, CLCN7, CLCNKA, CLCNKB, CLDN1, CLDN10,
CLDN11, CLDN12, CLDN15, CLDN18, CLDN3, CLDN4, CLDN5, CLDN6, CLDN7, CLDN9, CLDND1, CLDND2, CLEC10A, CLEC11A, CLEC14A, CLEC16A, CLEC18A, CLEC18B, CLEC18C, CLEC1A, CLEC2B, CLEC2D, CLEC3A, CLEC3B, CLEC4A,
CLEC4C, CLEC4E, CLEC4M, CLEC7A, CLGN, CLHC1, CLIC2, CLIC3, CLIC4, CLIC5, CLIC6, CLINT1, CLIP1, CLIP2, CLIP3, CLIP4, CLK2, CLK3, CLK4, CLMB, CLMN, CLMP, CLN3, CLN5, CLN6,
CLN8, CLNK, CLNS1A, CLOCK, CLP1, CLPB, CLPP, CLPS, CLPSL2, CLPTM1, CLPTM1L, CLPX, CLRN1, CLRN2, CLRN3, CLSTN1, CLSTN2, CLSTN3, CLTA, CLTB, CLTC, CLTCL1, CLU, CLUH, CLUL1,
CLVS1, CLXN, CLYBL, CMAS, CMBL, CMC1, CMC2, CMC4, CMIP, CMKLR1, CMKLR2, CMPK1, CMPK2, CMSS1, CMTM1, CMTM2, CMTM3, CMTM4, CMTM5, CMTM6, CMTM7, CMTM8, CMTR1, CMTR2, CMYA5,
CNBD1, CNBD2, CNBP, CNDP1, CNDP2, CNEP1R1, CNGA2, CNIH1, CNIH2, CNIH4, CNKSR1, CNKSR2, CNKSR3, CNMD, CNN1, CNN2, CNN3, CNNM1, CNNM2, CNNM3, CNNM4, CNOT1, CNOT10, CNOT11, CNOT12,
CNOT2, CNOT3, CNOT4, CNOT6, CNOT6L, CNOT7, CNOT8, CNOT9, CNP, CNPPD1, CNPY1, CNPY2, CNPY3, CNPY4, CNR1, CNR2, CNRIP1, CNST, CNTD1, CNTF, CNTFR, CNTLN, CNTN2, CNTN3, CNTN4,
CNTN5, CNTN6, CNTNAP1, CNTNAP3, CNTNAP3B, CNTNAP4, CNTRL, CNTROB, COA1, COA3, COA4, COA5, COA6, COA7, COASY, COBL, COBLL1, COCH, COG1, COG2, COG3, COG4, COG5, COG6, COG7,
COG8, COIL, COL10A1, COL11A1, COL12A1, COL13A1, COL14A1, COL15A1, COL16A1, COL17A1, COL18A1, COL19A1, COL1A1, COL1A2, COL20A1, COL21A1, COL23A1, COL24A1, COL25A1, COL27A1, COL28A1, COL3A1, COL4A1, COL4A2, COL4A3,
COL4A4, COL4A5, COL4A6, COL5A1, COL5A2, COL5A3, COL6A1, COL6A2, COL6A3, COL6A5, COL6A6, COL7A1, COL8A1, COL8A2, COL9A1, COL9A3, COLEC10, COLEC11, COLEC12, COLGALT1, COLGALT2, COLQ, COMMD1, COMMD10, COMMD2,
COMMD3, COMMD4, COMMD5, COMMD6, COMMD7, COMMD8, COMMD9, COMP, COMT, COMTD1, COP1, COPA, COPB1, COPB2, COPE, COPG1, COPG2, COPRS, COPS2, COPS3, COPS4, COPS5, COPS6, COPS7A, COPS7B,
COPS8, COPS9, COPZ1, COPZ2, COQ10A, COQ10B, COQ2, COQ3, COQ4, COQ5, COQ6, COQ7, COQ8A, COQ8B, COQ9, CORIN, CORO1A, CORO1B, CORO1C, CORO2A, CORO2B, CORO6, CORO7-PAM16, COTL1, COX10,
COX11, COX14, COX15, COX16, COX17, COX18, COX20, COX4I1, COX4I2, COX5A, COX5B, COX6A1, COX6A1P2, COX6A2, COX6B1, COX6C, COX7A1, COX7A2, COX7A2L, COX7B, COX7C, COX8A, COXFA4, COXFA4L2, COXFA4L3,
CP, CPA1, CPA2, CPA3, CPA4, CPA5, CPAMD8, CPAP, CPB1, CPD, CPE, CPEB1, CPEB2, CPEB3, CPEB4, CPED1, CPLANE1, CPLANE2, CPLX3, CPLX4, CPM, CPN1, CPN2, CPNE2, CPNE3,
CPNE4, CPNE5, CPNE6, CPNE7, CPNE8, CPNE9, CPOX, CPPED1, CPQ, CPS1, CPSF1, CPSF2, CPSF3, CPSF4, CPSF4L, CPSF6, CPSF7, CPT1A, CPT1B, CPT1C, CPT2, CPTP, CPVL, CPXCR1, CPXM1,
CPXM2, CRABP1, CRABP2, CRACD, CRACDL, CRACR2A, CRACR2B, CRADD, CRAMP1, CRAT, CRBN, CRCP, CREB1, CREB3, CREB3L1, CREB3L2, CREB3L3, CREB3L4, CREB5, CREBBP, CREBL2, CREBRF, CREBZF, CREG1, CRELD1,
CRELD2, CREM, CRH, CRHBP, CRHR2, CRIM1, CRIP1, CRIP2, CRIP3, CRIPT, CRISP3, CRISPLD1, CRISPLD2, CRK, CRKL, CRLF1, CRLF3, CRLS1, CRMP1, CRNKL1, CRNN, CROCC, CROT, CRP, CRPPA,
CRTAC1, CRTAM, CRTAP, CRTC1, CRTC2, CRTC3, CRX, CRY1, CRY2, CRYAB, CRYBA2, CRYBB3, CRYBG1, CRYBG2, CRYBG3, CRYGN, CRYGS, CRYL1, CRYM, CRYZ, CRYZL1, CS, CSAD, CSDC2, CSDE1,
CSE1L, CSF1, CSF1R, CSF2RA, CSF2RB, CSF3, CSF3R, CSGALNACT1, CSGALNACT2, CSK, CSKMT, CSMD2, CSMD3, CSNK1A1, CSNK1D, CSNK1E, CSNK1G1, CSNK1G2, CSNK1G3, CSNK2A1, CSNK2A2, CSPG4, CSPP1, CSRNP1, CSRNP2

Set: Cardiac_muscle
